pyrimidine dimer repair by nucleotide-excision repair
Rattus norvegicus, Gene Ontology annotations

The repair of UV-induced T-T, C-T, and C-C dimers by the recognition and removal of the damaged DNA strand from the DNA helix as an oligonucleotide. The small gap left in the DNA helix is filled in by the sequential action of DNA polymerase and DNA ligase.

Identifier: GO:0000720
Parent terms: is a nucleotide-excision repair; is a pyrimidine dimer repair
Aspect: biological process
Evidence codes: ISO sequence orthology

Genes annotated directly (4):
- Ercc1 (ERCC excision repair 1, endonuclease non-catalytic subunit): acts upstream of or within, ISO
- Sirt1 (sirtuin 1): involved in, ISO
- Hmgn1 (high mobility group nucleosome binding domain 1): acts upstream of or within, ISO
- Xpc (XPC complex subunit, DNA damage recognition and repair factor): acts upstream of or within, ISO
